# Circulating Stem Like cell:Peripheral Blood

Organism: Homo sapiens
Source: Enrichr library CellMarker Augmented 2021
Set type: marker genes of a cell type
Resource: http://biocc.hrbmu.edu.cn/CellMarker/

Genes (82):
CLNK, STK17B, ZNF665, FCAR, RPS2P45, NOTO, TRIM38, CNR2, C4orf36, IL7R, PHF11, C16orf54, ZNF101, PRDM1, MRPS17P1, KCNK6, SLC14A2, GLIPR1, RILPL2, GPR82, SAG, ZBTB25, IDO2, MLKL, TNFRSF9,
PARP15, ZNF430, NABP1, CCNB3P1, PCDHB1, TMEM106A, NPFFR1, TCF23, HELB, NANOG, IL15, SLFN12, SHOX, TNFAIP8, TRIM22, KCNA7, P2RX5-TAX1BP3, APOL6, NFKBIZ, TCAF2, C5AR2, HTN1, HNRNPA1P54, ZFP42, SP110,
DDX60L, PPIAL4G, TRABD2A, KIR3DX1, MX2, APOBEC3G, TRIML2, PARP14, SP140L, CA5A, CFLAR, NLRP12, ZNF26, TMEM78, CCR4, TRIM72, OR7D2, VENTX, KCNMB1, ADGRE2, SP100, IRF1, ZNF716, OR7E94P, ATXN3,
REL, TMEM154, CD44, CYSLTR1, YWHAQP5, SLFN12L, KLRD1
